Compound: t-Butylhydroquinone
Species: Homo sapiens
Database: Probes & Drugs

Targets (13):
- ALDH1A1 (aldehyde dehydrogenase 1 family member A1): biochemical pActivity 5.7
- ALOX15 (arachidonate 15-lipoxygenase): biochemical pActivity 5.1
- CYP2C9 (cytochrome P450 family 2 subfamily C member 9): biochemical pActivity 5.1
- FFP: biochemical pActivity 4.82
- HSD17B10 (hydroxysteroid 17-beta dehydrogenase 10): biochemical pActivity 4.8
- HTT (huntingtin): biochemical pActivity 4.6
- LEF: biochemical pActivity 6.0
- LMNA (lamin A/C): biochemical pActivity 5.9
- MIF (macrophage migration inhibitory factor): biochemical pActivity 5.96
- NFE2L2 (NFE2 like bZIP transcription factor 2): cellular pActivity 4.04
- NR1I2 (nuclear receptor subfamily 1 group I member 2): cellular pActivity 5.3
- RORC (RAR related orphan receptor C): biochemical pActivity 5.07
- TYR (tyrosinase): biochemical pActivity 4.27
